# Tinnitus

Organism: Homo sapiens
Source: Enrichr library PheWeb 2019
Set type: genes mapped to variants associated with a trait
Resource: http://pheweb.sph.umich.edu/

Genes (19):
ADCYAP1, AGBL1, ARHGEF10L, BET1L, CACNB2, CDH9, CIITA, CIMAP1A, CLEC16A, EMILIN2, HS3ST3A1, ITPR2, MAP3K7, MOXD1, MTMR7, RP11-162A12.2, SEC23A, TMC3, TRPC6
